alpha-cuprenene synthase activity
Arabidopsis thaliana, Gene Ontology annotations

Catalysis of the reaction: 2-trans,6-trans-farnesyl diphosphate = (-)-alpha-cuprenene + diphosphoric acid.

Identifier: GO:0102885
Parent terms: is a carbon-oxygen lyase activity, acting on phosphates
Aspect: molecular function
Evidence codes: EXP inferred from experiment; IEA electronic annotation

Genes annotated directly (1):
- AT5G44630 (Terpenoid cyclases/Protein prenyltransferases superfamily protein): enables, EXP PMID:15918888; IEA
